# Abnormal oocyte morphology

Organism: Homo sapiens
Source: Human Phenotype Ontology gene annotations

An abnormal structure of the female germ cell (egg cell).

Genes with this phenotype in their diseases (15):
- NLRP2 (NLR family pyrin domain containing 2): Female infertility due to oocyte meiotic arrest (ORPHA:488191, occasional)
- TUBB8 (tubulin beta 8 class VIII): Female infertility due to oocyte meiotic arrest (ORPHA:488191, occasional)
- PADI6 (peptidyl arginine deiminase 6): Female infertility due to oocyte meiotic arrest (ORPHA:488191, occasional)
- FBXO43 (F-box protein 43): Female infertility due to oocyte meiotic arrest (ORPHA:488191, occasional)
- NLRP5 (NLR family pyrin domain containing 5): Female infertility due to oocyte meiotic arrest (ORPHA:488191, occasional)
- NLRP7 (NLR family pyrin domain containing 7): Female infertility due to oocyte meiotic arrest (ORPHA:488191, occasional)
- WEE2 (WEE2 oocyte meiosis inhibiting kinase): Female infertility due to oocyte meiotic arrest (ORPHA:488191, occasional)
- CHEK1 (checkpoint kinase 1): Female infertility due to oocyte meiotic arrest (ORPHA:488191, occasional)
- PATL2 (PAT1 homolog 2): Female infertility due to oocyte meiotic arrest (ORPHA:488191, occasional)
- CDC20 (cell division cycle 20): Female infertility due to oocyte meiotic arrest (ORPHA:488191, occasional)
- ZFP36L2 (ZFP36 like 2 zinc finger CCCH-type): Female infertility due to oocyte meiotic arrest (ORPHA:488191, occasional)
- TLE6 (TLE family member 6, subcortical maternal complex member): Female infertility due to oocyte meiotic arrest (ORPHA:488191, occasional)
- PANX1 (pannexin 1): Female infertility due to oocyte meiotic arrest (ORPHA:488191, occasional)
- MOS (MOS proto-oncogene, serine/threonine kinase): Female infertility due to oocyte meiotic arrest (ORPHA:488191, occasional)
- KPNA7 (karyopherin subunit alpha 7): Female infertility due to oocyte meiotic arrest (ORPHA:488191, occasional)

Further genes annotated to more specific terms (2):
- ZP1 (zona pellucida glycoprotein 1)
- ZP2 (zona pellucida glycoprotein 2)

Identifier: HP:0020155
Parent terms: is a Abnormal cell morphology
Child terms with annotated genes: Abnormal zona pellucida morphology (2)
